Niacin Deficiency
Homo sapiens, Harmonizome dataset DisGeNET Gene-Disease Associations

Link: https://www.disgenet.org/browser/0/1/0/C4317126
Set type: disease
Association: gene-disease associations curated from genetic association studies
Measurement: genetic association by data aggregation from genome-wide association and other genetic association studies

Genes (7):
- TP53 (tumor protein p53)
- TNK2 (tyrosine kinase non receptor 2)
- MAP2K1 (mitogen-activated protein kinase kinase 1)
- MAPK1 (mitogen-activated protein kinase 1)
- SIRT1 (sirtuin 1)
- HIF1A (hypoxia inducible factor 1 subunit alpha)
- ANP32A (acidic nuclear phosphoprotein 32 family member A)
